# Zfp729a (zinc finger protein 729a)

Organism: Mus musculus
Source: DoRothEA, low-confidence levels D and E
Confidence scale: A (highest, curated) to E (lowest, predicted from motifs or co-expression)

Confidence E, positive mode of regulation (210):
1600012H06Rik, 4930453N24Rik, 6030458C11Rik, Abraxas2, Adnp, Aggf1, AI597479, Airim, Akap10, Ankrd49, Ap3m1, Apc, Api5, Appl1, Asb7, Asnsd1, Aste1, Asxl2, AW549877, Bbs10, Bbs12, BC005537, Brap, Brox, Btf3l4,
Card6, Cbll1, Ccdc43, Cdc23, Cdc40, Cdk19, Cdkn2aip, Cep76, Champ1, Cnot7, Cnot8, Coil, Commd8, Cpsf3, Crnkl1, Cstf1, Ctr9, Cul2, Cyb5r4, D16Ertd472e, Dbr1, Dbt, Dclre1c, Dcph1, Ddx20,
Dis3, Dlat, Dnajb14, Dnajc14, Eif5, Elf1, Esco1, Etaa1, Exoc8, Fastkd3, Fbxl3, Fbxo28, Fbxo45, Gatc, Gcc1, Gmeb1, Golga5, Gpatch11, Gtf2e1, Gtf2h1, Gtf3c3, Gtf3c4, Gtpbp10, Helq, Homez,
Ifnar1, Ints10, Irak4, Jrkl, Kansl2, Kctd18, Kdm5a, Klhl20, Klhl28, Klhl8, Klhl9, Larp7, Llph, Lratd2, Lrif1, Manea, Mat2b, Mcmbp, Mettl18, Mfap3, Mkks, Mob1a, Mphosph10, Mrfap1, Msl2,
Mtdh, Mterf1a, Mterf1b, Mtf1, Mtif2, Ncbp2, Nemf, Nfxl1, Nkapd1, Noa1, Nol11, Nol8, Obi1, Palb2, Pank2, Parp4, Pdcl, Pdik1l, Pggt1b, Phax, Ppm1d, Ppp1r3d, Ppp4r3b, Prdm4, Psen1,
Psmd5, Ranbp6, Rbbp5, Resf1, Rest, Rfwd3, Rnf6, Rp2, Rpl7l1, Scyl3, Senp1, Sike1, Slc30a5, Slc30a6, Slu7, Smarcad1, Smc3, Smcr8, Snx2, Snx6, Socs6, Spast, Sprtn, Spty2d1, Taf5,
Tasor, Tdp2, Tfam, Tfb2m, Tfip11, Tgfbr2, Tgs1, Tigd2, Tmem184c, Tmem209, Tmx1, Topbp1, Topors, Trappc8, Trip11, Trmt5, Trpm7, Ttf1, Txndc12, Txndc9, Txnl4b, Upf2, Usf3, Usp1, Usp8,
Utp23, Utp25, Vcpip1, Virma, Vta1, Wdcp, Wdr53, Yipf5, Zbtb24, Zbtb6, Zc3h13, Zfp112, Zfp180, Zfp260, Zfp277, Zfp317, Zfp322a, Zfp39, Zfp398, Zfp518b, Zfp623, Zfp646, Zfp65, Zfp654, Zfp661,
Zfp78, Zfp780b, Zfp790, Zfp830, Zfy1, Zfy2, Zkscan3, Zkscan4, Zscan12, Zscan29
